ornithine decarboxylase activator activity
Macaca mulatta, Gene Ontology annotations

Binds to and increases ornithine decarboxylase activity.

Identifier: GO:0042978
Parent terms: is a enzyme activator activity; is a ornithine decarboxylase regulator activity
Aspect: molecular function
Evidence codes: IBA biological aspect of ancestor; IEA electronic annotation

Genes annotated directly (2):
- AZIN1 (antizyme inhibitor 1): enables, IBA; IEA
- AZIN2 (antizyme inhibitor 2): enables, IEA; IBA
